PMC8136681-pone.0241454.s005.docx-0-ABL1 ABL1
Homo sapiens, Enrichr library Rummagene kinases

Study: PMC8136681
Set type: gene sets mined from supplementary tables of open-access papers
Resource: https://rummagene.com/

Genes (14):
- AKT1 (AKT serine/threonine kinase 1)
- BARD1 (BRCA1 associated RING domain 1)
- CHEK2 (checkpoint kinase 2)
- BCL2L11 (BCL2 like 11)
- APC (APC regulator of Wnt signaling pathway)
- AXIN1 (axin 1)
- BRCA2 (BRCA2 DNA repair associated)
- CDKN2A (cyclin dependent kinase inhibitor 2A)
- BRCA1 (BRCA1 DNA repair associated)
- BRAF (B-Raf proto-oncogene, serine/threonine kinase)
- BAP1 (BRCA1 associated deubiquitinase 1)
- ARID2 (AT-rich interaction domain 2)
- ATM (ATM serine/threonine kinase)
- CD4 (CD4 molecule)
